Human immunodeficiency virus type 1 (BRAIN ISOLATE): curated Gene Ontology annotations
Source: UniProt-GOA
Evidence codes: ISS sequence or structural similarity

host cell plasma membrane (cellular component, GO:0020002)
- env (Envelope glycoprotein gp160): located in, ISS

clathrin-dependent endocytosis of virus by host cell (biological process, GO:0075512)
- env: involved in, ISS

fusion of virus membrane with host plasma membrane (biological process, GO:0019064)
- env: involved in, ISS

viral protein processing (biological process, GO:0019082)
- env: involved in, ISS

virion attachment to host cell (biological process, GO:0019062)
- env: involved in, ISS
